resolution of DNA recombination intermediates
Homo sapiens, Gene Ontology annotations

The cleavage and rejoining of intermediates, such as Holliday junctions, formed during DNA recombination to produce two intact molecules in which genetic material has been exchanged.

Identifier: GO:0071139
Synonyms: resolution of recombination intermediates
Parent terms: is a DNA metabolic process; part of DNA recombination
Child terms with annotated genes: resolution of mitotic recombination intermediates (4)
Aspect: biological process
Evidence codes: IDA direct assay; IMP mutant phenotype

Genes annotated directly (5):
- BLM (BLM RecQ like helicase): involved in, IDA PMID:23543748
- GEN1 (GEN1 structure-specific endonuclease): involved in, IMP PMID:24080495
- RMI1 (RecQ mediated genome instability 1): involved in, IDA PMID:23543748
- RMI2 (RecQ mediated genome instability 2): involved in, IDA PMID:23543748
- TOP3A (DNA topoisomerase III alpha): involved in, IDA PMID:23543748

Complexes and other annotated entities (1):
- BTR double Holliday Junction dissolution complex: involved in, IDA PMID:23543748

Further genes annotated to more specific terms (3):
- MUS81 (MUS81 structure-specific endonuclease subunit)
- EME1 (essential meiotic structure-specific endonuclease 1)
- XRCC3 (X-ray repair cross complementing 3)
